# PMC3285188-pone.0031887.s002.xls-IF down-Unnamed 1

Organism: Homo sapiens
Source: Enrichr library Rummagene signatures
Set type: gene sets mined from supplementary tables of open-access papers
Resource: https://rummagene.com/

Labelled down (539):
AAK1, ABCA5, ABCG1, ABLIM1, ACACB, ACP6, ACTN1, ACVR1C, ACVR2B, ADGRL1, ADPRM, ADTRP, AFF4, AGBL2, AHCTF1, AIG1, AKT3, ALDH8A1, ALS2CL, AMFR, AMN1, ANAPC16, ANK3, ANKH, ANKRD28,
ANKRD44, AP3M2, AP5M1, APBB1, AQP3, ARHGAP5, ARMCX2, ARMCX4, ARMCX5, ARMCX5-GPRASP2, ARMH1, ARRDC3, ASH1L, ASXL1, ATF7IP2, ATP7A, ATXN7, BACE2, BAG2, BAG3, BBIP1, BCKDHB, BCL10, BCL11A, BCL2,
BCOR, BEND5, BEX4, BIRC3, BNIP3, BROX, BTG1, BTG2, BTLA, BTNL9, CACHD1, CAMK4, CAMSAP2, CAPN7, CARMIL1, CBR3, CBX5, CBX7, CCDC141, CCDC50, CCDC59, CCDC66, CCDC93, CCL28, CCND3,
CCNT1, CCR6, CCZ1, CCZ1B, CD248, CD28, CDC14A, CDC37L1, CDC42SE2, CDC50B, CDCA7L, CDK5R1, CELSR1, CENPK, CENPV, CEP41, CEP68, CFAP36, CFAP44, CFAP68, CFAP70, CHD2, CIRBP, CLN5, CMTM8,
COCH, COL18A1, COL4A3, COL6A1, CPNE3, CPSF6, CREB1, CREBRF, CTPS2, CUL4B, CXCR5, CYCS, CYLD, DACT1, DBN1, DDIT4, DDX11, DDX11L8, DDX12P, DDX50, DICER1, DIP2C, DMAC1, DNAJB9, DNAJC27,
DPH5, DPY19L4, DSEL, DUSP16, DYNLL2, DZIP3, EBPL, EGR1, EIF1AX, EIF1AY, EIF2AK2, EIF5, ELAPOR1, EML4, EP300, EPHA4, EPHB6, EPPK1, ESYT2, ETFRF1, FAM161A, FAM169A, FAM216A, FAM241B, FAM3C,
FBL, FBLN5, FBLN7, FBXL20, FBXO33, FDFT1, FGFR1OP2, FKBP14, FOLR1, FOXO1, FOXP1, FUBP3, FXYD7, FYB1, GAL3ST4, GCSAM, GCSH, GGA1, GGT7, GKAP1, GNB5, GOLGA4, GOPC, GOSR2, GP5,
GPR155, GPR183, GPRASP2, GPX7, GRAMD1A, GRAMD1C, GRPEL2, GSPT1, GSTM3, GSTT1, H3-3A, H3-5, HABP4, HAUS3, HAX1, HBS1L, HERC3, HIPK2, HIVEP1, HMGN1, HP1BP3, HPCAL4, HSF2, HSF5, HSPB1,
ICE2, ID3, IFRD1, IFT38, IFT57, IGF1R, IKZF5, IL11RA, IL1A, IL6ST, IMMP1L, ING3, ING5, INO80D, IRS1, ITGA6, ITPKB, JMY, KBTBD2, KCNG1, KCNH8, KDM4C, KDM6B, KIF16B, KIF5C,
KLF7, KLHDC1, KLHL28, KLHL34, KLHL6, KRR1, LAMP3, LAPTM4B, LDHB, LEPROTL1, LONRF3, LRIG1, LRP6, LRRC8B, LTB, MAFF, MAML2, MAP2K6, MAP9, MAST4, MASTL, MCC, MCF2L, MDH1, MED13L,
MEF2A, MEGF6, MGAT4A, MICU3, MID2, MIX23, MLLT3, MLXIP, MMAB, MSI2, MTA3, MTERF4, MTHFD1, MTRF1, MYLIP, MYOM2, N4BP2L2, NAA16, NAP1L1, NAP1L3, NBEA, NBEAL1, NDFIP1, NET1, NME4,
NOSIP, NPM3, NSFL1C, NSG1, NSMAF, NSUN6, NT5E, NUCB2, NUDT4, NUFIP1, NUP153, NXT1, OARD1, OBSCN, OCIAD2, OGA, OSBPL10, OSER1, OSM, P2RY10, PAIP2B, PALM2AKAP2, PALS1, PARP11, PATJ,
PCM1, PCMTD1, PDCD4, PDE4B, PDE4DIP, PDE7A, PDK1, PEBP1, PELI1, PEX3, PEX7, PFN2, PGAP1, PHF1, PHF20L1, PHLDB3, PIK3CA, PIK3R1, PKIB, PLA2G12A, PLCL1, PLD6, PLEKHF2, PLK2, PLPP1,
PMAIP1, PNISR, PNN, POGK, POU6F1, PPARD, PPP1R2, PPP1R2B, PPP1R2P1, PPP1R3E, PPP6R2, PRAG1, PRKACB, PRMT2, PRPS2, PRRC2C, PRXL2A, PSIP1, PSMA3, PSMB7, PSMG4, PTP4A1, PXYLP1, RAB15, RAB3IP,
RAD54B, RALGPS2, RANBP2, RAPGEF6, RBIS, RBM11, RBMX, RCAN3, RECK, REG4, REM2, RHOH, RHOQ, RINT1, RLIM, RLN1, RLN2, RNF125, RNF144A, RNFT2, ROBO3, RPAIN, RPL13, RPL15, RPL22,
RPL27A, RPL31, RPL35A, RPUSD4, RRP15, RSBN1, RUNX2, RYK, SALL2, SCAF11, SDK2, SEC62, SERF1A, SERF1B, SERTAD2, SESN1, SESN3, SETD6, SFI1, SFMBT1, SFXN1, SGTB, SH3RF3, SIAH1, SLC12A6,
SLC16A10, SLC22A17, SLC22A23, SLC25A37, SLC35D1, SLC38A1, SLC6A16, SLC7A6, SMAD4, SMIM11, SMIM8, SNRK, SNRPN, SNURF, SNX9, SORL1, SOX8, SPAG16, SPRY1, SRSF11, SRSF3, ST13, ST13P4, ST13P5, STAG2,
STAMBPL1, STK4, STRBP, STYX, SUN1, SUPT20H, SUSD3, SVIP, SYNJ2, SYTL3, TACC1, TAF1D, TAFA1, TAMM41, TATDN1, TBC1D1, TCEAL1, TCF4, TCP11L2, TECR, TFAM, TGIF2, THNSL1, THUMPD1, TLE2,
TMED10, TMEM131L, TMEM177, TMEM267, TMEM38B, TMEM45B, TMF1, TNFRSF10A, TNFRSF10B, TNFRSF10C, TNFRSF10D, TNFSF8, TNPO1, TOB1, TOMM20, TOP1MT, TOPORS, TPM2, TPST1, TRA, TRAC, TRAF3IP3, TRAT1, TRIM50, TRMT2B,
TRPC1, TSHZ2, TSN, TSPAN18, TSTD1, TTC12, TTC39C, TTC9, TUBD1, TUBE1, TXLNG, UBALD2, UBXN7, UGCG, URGCP, USP53, USPL1, UXS1, VPS13A, WDR1, WDR19, XKR6, XPNPEP3, YEATS4, ZBTB10,
ZBTB20, ZBTB21, ZBTB35, ZBTB43, ZC3HAV1, ZC4H2, ZCCHC14, ZCCHC2, ZDBF2, ZDHHC11, ZDHHC11B, ZEB1, ZFAND1, ZFP62, ZNF117, ZNF207, ZNF274, ZNF275, ZNF329, ZNF382, ZNF395, ZNF397, ZNF490, ZNF507, ZNF512B,
ZNF518A, ZNF518B, ZNF595, ZNF652, ZNF708, ZNF711, ZNF716, ZNF718, ZNF726, ZNF728, ZNF732, ZNF800, ZNF880, ZNF90

Study: PMC3285188
